# axonemal B tubule inner sheath

Organism: Macaca mulatta
Source: Gene Ontology annotations
Aspect: cellular component
Evidence codes: IEA electronic annotation

A structural network of microtubule inner proteins (MIPs) located inside the lumen of the B tubule of the axonemal microtubule doublet that helps stabilize the B tubule.

Genes annotated directly: is active in, IEA (9):
- CFAP20 (cilia and flagella associated protein 20)
- CFAP210 (cilia and flagella associated protein 210)
- CFAP276 (cilia and flagella associated protein 276)
- CFAP45 (cilia and flagella associated protein 45)
- CFAP52 (cilia and flagella associated protein 52)
- CFAP77 (cilia and flagella associated protein 77)
- CFAP90 (cilia and flagella associated protein 90)
- ENKUR (enkurin, TRPC channel interacting protein)
- SPMIP10 (sperm microtubule inner protein 10)

Identifier: GO:0160112
Parent terms: is a cellular anatomical structure; part of A axonemal microtubule; part of axonemal microtubule doublet inner sheath
